Organism: Bos taurus
Source: Gene Ontology annotations
Aspect: biological process
Evidence codes: IBA biological aspect of ancestor; IEA electronic annotation; ISS sequence or structural similarity

Genes annotated directly (4):
- ABCC2 (ATP binding cassette subfamily C member 2): involved in, IEA
- BLVRA (biliverdin reductase A): involved in, IEA
- BLVRB (biliverdin reductase B): involved in, ISS
- HMOX1: involved in, IBA; IEA

GO term: heme catabolic process
The chemical reactions and pathways resulting in the breakdown of heme, any compound of iron complexed in a porphyrin (tetrapyrrole) ring.
Identifier: GO:0042167
Synonyms: haem catabolic process; haem catabolism; heme breakdown; heme catabolism; heme degradation
Parent terms: is a porphyrin-containing compound catabolic process; is a heme metabolic process; is a pigment catabolic process
